Organism: Homo sapiens
Source: Harmonizome dataset JASPAR Predicted Human Transcription Factor Targets 2025
Set type: transcription factor
Association: target gene-transcription factor associations predicted using known transcription factor binding site motifs
Measurement: association by computational motif search

Genes (744):
H4C15, H3C7, H2BC4, ISY1-RAB43, ZBTB10, TMED7-TICAM2, PMEL, OR4F17, MED20, DDI2, LINC02762, DUT, DEFB113, NUDT13, RGS21, PCP4L1, H2AC11, MARCHF7, OR10G4, HAS2, FAM135A, PFN2, NEK7, TNFSF13B, FDCSP,
ZNF17, SMIM23, PCDHB4, SP8, KLHL15, KDM5D, PCDHGA6, TVP23B, RRAD, DDX3Y, TBC1D32, PCDHA4, OR52D1, PIK3CA, KLHL14, CCDC60, POPDC2, NDUFS4, MRAS, PCDHA2, FAM227B, DTWD1, LXN, MUSK, ZNF716,
ATF6, NAALAD2, BYSL, COL28A1, PIGK, DNM3, CFAP276, NKAPL, ZNF541, SRGAP1, SSBP1, AGO3, GNAT3, MPP4, C4BPA, MRPL30, ADAM20, OVCH2, ANO6, SLC3A2, SNURF, INSYN2B, FBXO8, CEP44, HOXB5,
KNL1, ZFYVE16, LRRC8C, IL18, AOX1, SYNJ2BP-COX16, SYNJ2BP, TYW1B, ABCA8, MICU3, NXPE1, FAM110B, TCTA, ZNF705A, EIF3D, RIMBP2, PYROXD1, EVX1, GPBP1L1, OR51A4, SYNGR4, OR52A5, CTNNA3, KCTD18, RAB40AL,
NFYC, GCNT2, PLPP6, SGCG, CEP162, UBE2D3, SH3BGRL, UBE2E3, KAT14, EYA3, NUBP2, NKX2-2, RD3L, KRT26, SLC38A1, UBA5, SBSPON, IPO4, IL36A, H1-1, TFB1M, OR12D3, OR1A2, OR4M2B, KRTAP2-3,
DHRSX, ZBED1, SLCO1B1, FGF12, SRFBP1, EPCAM, SLU7, CRIPTO3, DYNLRB2, PDPK1, EXOSC9, DYNAP, PPIAL4E, EDAR, GABRG2, PCDHA10, ZSWIM4, ERC1, RAD52, SHQ1, CALHM4, OR5K1, RBMX, GDNF, TCEAL6,
OR1Q1, CLEC16A, ZNF664, YY2, CHL1, DEFA5, GPR85, EFCAB13, GPR34, SNX27, ZBTB32, COPS2, SPATA17, XCL1, PPP4R4, OR12D1, LHX8, GPC5, IVL, GUCA1C, SYAP1, VCF1, SPX, CHD7, ZNF800,
CDC37L1, PRRX1, MYH13, DSCAM, MAP10, DEFB110, CD38, DAZAP2, RIOK1, MAMDC2, COL4A2, CLCN3, GPNMB, SCGB1C2, GINS2, BRMS1L, KIF27, MCM8, IDS, HYAL4, BTG2, GNE, RPL22L1, SECISBP2L, JCHAIN,
AGR3, ZNF268, ADAMTS12, H3C13, EPRS1, OIP5, PWWP3B, VPS13A, CHORDC1, CZIB, PACRGL, SDHAF4, KBTBD4, HIGD2A, NOP16, IL1A, CLSPN, SELENOS, ZCCHC13, MAN2A2, SCN9A, SRCAP, TMX3, CCDC102B, KCNA4,
BNIP2, YES1, TRIM64, TRIM44, DLST, GRHL2, CD200R1, SACK1G, ARMC8, SETD9, SNX11, TAF2, APOL3, IL15, HYPK, MRAP2, SPANXN3, SPANXN2, UBE2U, OR8I2, OR6C1, TMEM165, TCP1, MRPL18, PMPCB,
ITFG1, CDRT4, CLEC2A, TSPY10, LDHAL6A, AK3, ARAF, YY1, CDH15, CALHM5, ALDH1L2, DTHD1, RBM41, KICS2, DDIT4L, DCDC1, DNAJC24, PCED1B, ZNF621, SLC10A4, COBLL1, PCDHA1, NDUFC2, ARMC1, TMEM230,
SPACA3, SLC25A36, MTMR2, OR2B6, OR10G8, H2AC4, TLR7, AP2B1, SLC25A16, VEGFD, OSTC, KCNA7, HNRNPC, TMEM207, WDR5B, SNRPN, ATOH1, CD163L1, FMC1-LUC7L2, CRISP1, ADGRL2, PDE8B, FOXD4L1, CDC40, ATP6V1C1,
ZFP30, CDK8, EPGN, FAM86B1, FAM86B2, OR13C8, NDFIP2, ADAM21, IFNA21, PMP2, TMEM205, RAB3D, DRC8, SLC28A2, MSANTD3, IFNA6, DUSP18, AREG, H2AC6, RAB33B, EBF2, ATP6V0D2, PHOX2B, ADAM15, OGT,
SLC9B1, HMGN5, ZNF532, ADAMTS6, CFAP300, ABCE1, RPN2, KLHL8, TMEM123, PECR, ZNF138, C1QTNF7, CLDN12, FYCO1, TMEM212, NUP42, PTPRA, ZFPM1, RBM15, IQCF3, DEFB114, DEGS1, BBX, PLAC9, MAGED1,
KRT13, GLIPR1, ZNF254, TBX3, A1CF, PDCD2, RPL39, DMTF1, TPO, IMPG1, ZNF765, PRRC2B, CDKAL1, KRT36, CPLX2, OR2J3, PRKACB, LMNTD1, PROSER1, DPP10, PYCARD, EPM2AIP1, MLH1, CLDN10, HOXC4,
OR10A3, RXFP1, AMHR2, S1PR1, EED, ITGB1BP2, ACKR4, KCTD3, XRCC4, ZNF83, PDPR, LCE3C, EIF5, CAPN8, STS, ERCC1, TMEM143, PDZD11, COQ8A, OR5D14, ZP2, TCIM, TBC1D2, CCDC81, CHST7,
THEMIS, CFAP126, REEP3, COX16, ZNF135, CDC6, OR4C16, TARP, CBLL2, CDKN2AIP, RPL3L, ERGIC3, FGA, CCDC169-SOHLH2, ARHGAP11A, PLS1, GIN1, PPIP5K2, FTHL17, SNRPG, STOML3, TAAR9, MBTPS2, ARHGEF12, CACYBP,
SPDYA, ARSG, DTNBP1, ASH2L, KIAA0586, OXT, CHP2, OVOL2, NPIPA5, COG8, FASLG, LMBRD1, REXO5, PTP4A1, TPRN, CDH19, DMRTA1, RALY, ZNF875, ZSCAN32, ADRA1A, PPP1R2, STATH, TMEM69, ZNF140,
ANXA5, MTNR1B, SLC35A5, TGDS, OCRL, ANGPTL3, NVL, FUBP1, GIPC2, ZIM3, MAPRE2, MSR1, CORO7-PAM16, STAMBPL1, KLHL28, AKNA, TMEM128, AP1M1, GADL1, RNF7, CYP2E1, LASP1, HNRNPLL, MGAT5, LURAP1L,
POU2AF2, SEPTIN4, OR56B2, ZC3H11B, WBP11, NUP62CL, OR5K4, PTTG1, GPR65, RTP5, NFKBIZ, CDC123, NUDT5, OTX1, WASF3, NUDT19, DSPP, MT1HL1, ARMS2, SRP19, CCDC172, ARHGEF10, RAB14, BCL2L14, CYP4Z1,
ZNF594, LRPPRC, NTS, HINT3, PDE8A, PCDHB6, TYRP1, KDR, AMTN, SLC1A4, CEMIP2, PPIAL4A, PPIAL4C, DEPDC1B, SULT1C4, ARRDC3, URGCP-MRPS24, LDLRAD3, NOX3, OR51A2, TFG, CCDC43, GALP, RPS6KC1, OR2T12,
CLTC, DUSP28, ZKSCAN2, NOXRED1, CARMIL1, ANO5, AMY1B, MYH2, CCDC28A, SLC7A8, BSCL2, NANOGNB, SHKBP1, ZNF705G, MEFV, ZNF662, TAF1L, IL20, MFN2, GLIS2, AGTR2, ZNF793, UQCC6, TDG, GUCA1ANB-GUCA1A,
BMP15, CREBZF, PRRT3, RBM7, EXOSC3, PGAP1, DHRS9, SWI5, SMIM30, REDIC1, RNF148, EVPLL, PRR27, SLC35B3, IRF1, ZHX2, PRDM1, GABRG1, TAX1BP1, ECM2, MYCT1, ABCB1, DAOA, EMCN, YKT6,
CD28, ARHGAP5, HMSD, SRSF1, GMEB1, IL12RB2, UBQLN2, CCDC32, TC2N, PPARD, PRKAA1, OR13D1, GPR137, CCDC80, TPH2, MMRN1, GJD4, FKTN, SRRM1, CHGB, SREK1, PCDHA13, CEACAM21, ADAM29, CBLN4,
TMPRSS11D, EYS, RFX3, ZNF718, PLSCR5, PRR23D2, NR2F2, SPATA18, ZCCHC9, GPX6, CENPH, OR14A16, FCRL4, BTLA, RASGRP3, MRNIP, P2RY13, GPR141, RAB21, BCL2, ALS2, SMTNL2, MTERF1, OR52M1, EPX,
RPL26L1, PTPRC, SLC38A3, SCUBE3, USP33, HPGDS, HTR1F, TBCEL, CDC73, CTAGE8, RNASE2, RNASE3, MGME1, MPG, COL5A2, HLA-G, SPTLC3, FOXD4L3, FOXD4L4, DEF8, SLITRK1, PKN2, KLHL40, ZNF550, CLDN17,
PDE6G, CDH18, OR6N2, SELENOF, PROM1, HAO2, LYPD6B, CYLC1, COX17, KCNJ13, ZBTB5, CARD6, KRTAP9-1, ATP1A4, HSFY1, KRTAP19-1, GPR149, SLITRK2, DAZ3, HOXD11, BCAR3, PAPPA, BBS4, HIGD2B, OR10G7,
DHODH, PIGT, VDAC2, DNAJC15, H1-4, ZCCHC10, KIF20A, KLHDC1, RSRC2, KNTC1, OTOGL, ST18, SPZ1, ABCG1, MUL1, LCE1C, OR4K14, SCLT1, TRAPPC3L, DCAF6, CISD2, SETD7, SOFU1, SDCBP, RDM1,
RAD50, CSNK2B, PCDHGB4, ERCC6L2, DYRK2, ZDHHC5, SLC35G6, SPINK14, RASL12, ACSL5, TNFAIP6, GPAM, DNAJB7, TLL1, ZNF66, EID1, PRPSAP2, TAC1, POU1F1, POLR1G, SULT6B1, MOB4, CAVIN4, CDH9, MCM10,
KANSL1, TMEM71, CNBD1, WNT2B, UTP25, CFAP74, RELL2, HDAC3, FSAF1, GNPAT, ITPR3, LRRN3, IQCF5, BARHL2, COG4, SF3B3, OR5M3, RECQL5, SAP30BP

Set: HOXC12
Link: https://ncbi.nlm.nih.gov/gene/3228
